Organism: Homo sapiens
Source: ChEA3 tissue library, colon
Content: genes co-expressed with the factor in samples of this tissue

Co-expressed genes (300):
AGGF1, ZNF12, ZNF443, RAD50, OPA1, MLH3, KTN1, ZNF33B, TPP2, TOMM70, SMC5, PDS5A, RANBP2, PPP6R3, ZNF33A, KIF21A, ZNF644, VWA8, LRPPRC, SLK, TCF20, VPS41, NBAS, ATAD1, EXOC4,
FNBP1L, CEP192, UFL1, GDI2, TPR, MFN1, FAN1, REV1, UBE3A, PHF3, ZNF587B, TRAPPC11, RBAK, VPS54, TTC3, BDP1, ZNF770, HOOK1, ZNF252P, TBL1XR1, AQR, RIF1, MIOS, TRIP11, TASOR,
AFTPH, CDC40, MIS18BP1, TRIM33, NARS1, ZBTB41, SUDS3, SRPK1, UBA6, KRIT1, PDZD8, KLHDC10, MSH3, FAM199X, HECTD1, TOP2B, RNF6, TYW1, ZKSCAN1, GOLGA4, UTP14C, THOC2, BCLAF1, ECPAS, KDM5A,
ANKIB1, LARP1B, STT3B, RBM27, ZSCAN29, ACAP2, CNOT1, PPP4R2, SBNO1, AASDH, KLHL12, SCYL2, BIVM-ERCC5, ZZZ3, STRBP, CLPX, CAND1, PCM1, SMARCAD1, TRIP12, SERINC5, VPS8, THOC1, USP1, MARCHF7,
TOPORS, WAPL, ZNF24, PDIK1L, RALGAPB, KDM3B, SNX13, PLEKHA8, CAPRIN1, RAB3GAP2, LNX2, UBE3C, CASK, BRD7, KDM7A, ARHGEF12, IARS2, CHD1, MED13, PHF14, UBR1, ARFGEF2, ZC3H11A, EXOC5, ATR,
MTREX, MAP3K7, TWF1, ARHGAP5, THAP12, SP3, ZMYM1, DNM1L, APPL1, MTIF2, TMPO, BLTP2, ATE1, STRN, LRP6, RYK, KAT14, MAN2A1, TOPBP1, DLG1, DNAJC21, PWWP2A, CEP57, SETD3, RALGAPA1,
NUP205, KNL1, DSP, CUL4A, DENND11, MATR3, SENP6, RPE, PRKAR2A, ASPM, FAM20B, TRIM24, SETX, SLTM, BAG5, SMC6, CSNK1A1, VPS50, TGS1, STAG1, FAM149B1, ICE1, POGK, PRP4K, RP5-862P8.2,
SLC38A1, CCDC93, LTN1, FASTKD1, DCLRE1A, MORC3, NCBP1, INO80, CARNMT1, EIF4B, BTAF1, ROCK2, SPTLC2, NUP133, NAA35, FKTN, GATC, UHMK1, MAP3K4, SP1, DICER1, ANAPC1, CEP350, CPD, SNRNP48,
AC026348.1, RBM12, RPS6KA3, USP24, PPM1A, NSD1, USP25, TFAM, SELENOI, IBTK, GTF3C3, TMEM181, BRWD3, ZNF664, POLR2B, OSBPL9, LMBR1, SLC25A46, SACK1B, SPG11, ZNG1B, PANK3, FAR1, MGA, CDYL,
LRBA, WASHC4, TNPO3, CMTM4, CENPE, PLCH1, U2SURP, HEATR5B, ESYT2, OSBP, MAPK1, ABCB10, ZNF782, CPSF6, SPAST, DEK, ARFGEF1, TRIM2, GPSM2, SLC30A9, KIAA1143, PAPOLA, UBN2, PCMTD2, PTCD3,
RFC1, THNSL1, USP47, IMPACT, PFKFB2, ZNF623, PARD3, PIK3C2A, PATJ, ATMIN, KIAA0232, SND1, ZNF146, ATP7B, ABCD3, NEMF, SAMD5, COG5, H2BC5, USP12, ASCC3, COG2, ARHGAP42, ITCH, ZDHHC23,
DNA2, ZNF204P, AC011290.5, LNPK, CDK13, PPP1R9A, RSBN1, GPR180, GAS2L3, FBXO34, DMXL1, EPRS1, AHCTF1, ZNF510, FBXO28, REPS1, RLIM, CLTC, KIF20B, RPS6, NFXL1, SOCS6, MIB1, DNAJC13, OFD1

Transcription factor: ZFP62 (ZFP62 zinc finger protein)
